Organism: Rattus norvegicus
Source: Rat Genome Database Pathway Ontology annotations
Evidence codes: ISO sequence orthology

Genes annotated directly (1):
- Pde4d (phosphodiesterase 4D): ISO from SMPDB

Pathway: dipyridamole pharmacodyamics pathway
The pathway of dipyridamole-target nteraction and of the biochemical or physiological responses to drug. Dipyridamole inhibits he formation of blood clots via inhibition of platelet aggregation. Genetic variations can cause differences in the response of the organism to the drug.
Identifier: PW:0002071
Parent terms: is a dipyridamole drug pathway
